Organism: Homo sapiens
Source: miEAA, NPInter mature

microRNAs (26):
hsa-miR-100-5p, hsa-miR-103a-2-5p, hsa-miR-106a-3p, hsa-miR-106b-3p, hsa-miR-107, hsa-miR-15b-5p, hsa-miR-16-1-3p, hsa-miR-195-3p, hsa-miR-20b-3p, hsa-miR-2355-5p, hsa-miR-324-3p, hsa-miR-337-3p, hsa-miR-369-3p, hsa-miR-376a-3p, hsa-miR-424-5p, hsa-miR-4264, hsa-miR-4644, hsa-miR-497-3p, hsa-miR-504-5p, hsa-miR-505-3p, hsa-miR-519d-3p, hsa-miR-526b-3p, hsa-miR-604, hsa-miR-647, hsa-miR-744-3p,
hsa-miR-93-3p

microRNA set: RPL10
